Organism: Mus musculus
Source: Alliance of Genome Resources curated wild-type expression
Aspect: anatomical structure

Genes expressed here (80):
- Chpf (chondroitin polymerizing factor): (TS26, RT-PCR) PMID:29287114
- Dkk3 (dickkopf WNT signaling pathway inhibitor 3): (TS27, RNA in situ) PMID:28438606
- Dlk1 (delta like non-canonical Notch ligand 1): (TS26, RT-PCR) PMID:21724852; (TS28, RT-PCR) PMID:21724852
- Tnc (tenascin C): (TS27, RNA in situ) PMID:28438606; (TS24, immunohistochemistry) PMID:22972626; 1 more
- Klf4 (Kruppel-like transcription factor 4 (gut)): (TS28, immunohistochemistry) PMID:28856432
- Bmp2 (bone morphogenetic protein 2): (TS28, immunohistochemistry) PMID:21624478
- Acan (aggrecan): (TS26, immunohistochemistry) PMID:29287114; (TS26, immunohistochemistry) PMID:21148564; 6 more
- Timp2 (tissue inhibitor of metalloproteinase 2): (TS28, immunohistochemistry) PMID:11052264; (TS25, RNA in situ) PMID:9325265; 1 more
- Tfap2c (transcription factor AP-2, gamma): (TS28, RT-PCR) PMID:25964075
- Wif1 (Wnt inhibitory factor 1): (TS27, RNA in situ) PMID:22155508
- Adamts5 (ADAM metallopeptidase with thrombospondin type 1 motif 5): (TS27, RT-PCR) PMID:21148564
- Cthrc1 (collagen triple helix repeat containing 1): (TS24, knock-in reporter) PMID:18779865
- Opa3 (optic atrophy 3): (TS28, immunohistochemistry) PMID:27106103
- Hoxa11 (homeobox A11): (TS27, knock-in reporter) PMID:34010606; (TS28, RNA in situ) PMID:34010606; 2 more
- Kdm1a (lysine (K)-specific demethylase 1A): (TS28, RT-PCR) PMID:26806292; (TS24, RT-PCR) PMID:26806292
- Mmp13 (matrix metallopeptidase 13): (TS28, immunohistochemistry) PMID:31508417; (TS28, RT-PCR) PMID:25964075
- Col2a1 (collagen, type II, alpha 1): (TS26, RT-PCR) PMID:29287114; (TS27, western) PMID:21148564; 13 more
- Timp1 (tissue inhibitor of metalloproteinase 1): (TS28, RT-PCR) PMID:25964075; (TS28, immunohistochemistry) PMID:11052264
- Cilp2: (TS28, RNA in situ) PMID:21880736; (TS28, RT-PCR) PMID:21880736; 3 more
- Tgfbi (transforming growth factor, beta induced): (TS24, RNA in situ) PMID:22972626
- Dcx (doublecortin): (TS26, immunohistochemistry) PMID:17897623; (TS28, immunohistochemistry) PMID:17897623; 1 more
- Chsy1 (chondroitin sulfate synthase 1): (TS26, RT-PCR) PMID:29287114
- Ccl3 (C-C motif chemokine ligand 3): (TS28, immunohistochemistry) PMID:31508417
- Capn6 (calpain 6): (TS24, knock-in reporter) PMID:23935533
- Ctsk (cathepsin K): (TS28, northern) PMID:8814310
- Hoxa7 (homeobox A7): (TS24, RNA in situ) PMID:22972626
- Csgalnact2 (chondroitin sulfate N-acetylgalactosaminyltransferase 2): (TS26, RT-PCR) PMID:29287114; (TS28, RT-PCR) PMID:20812917; 1 more
- Adamts1 (ADAM metallopeptidase with thrombospondin type 1 motif 1): (TS27, RT-PCR) PMID:21148564
- Tfap2b (transcription factor AP-2 beta): (TS28, RT-PCR) PMID:25964075
- Zfp354c (zinc finger protein 354C): (TS28, immunohistochemistry) PMID:12070276
- Mmp3 (matrix metallopeptidase 3): (TS28, RT-PCR) PMID:25964075
- Col27a1 (collagen, type XXVII, alpha 1): (TS27, immunohistochemistry) PMID:17331945; (TS28, immunohistochemistry) PMID:17331945
- Fndc5 (fibronectin type III domain containing 5): (TS28, immunohistochemistry) PMID:34650969; (TS27, immunohistochemistry) PMID:34650969
- Hoxd11 (homeobox D11): (TS28, RNA in situ) PMID:34010606
- Ihh (Indian hedgehog): (TS26, RT-PCR) PMID:29287114; (TS26, RNA in situ) PMID:29287114
- Hottip (Hoxa distal transcript antisense RNA): (TS28, RNA in situ) PMID:31508417
- Sox6 (SRY (sex determining region Y)-box 6): (TS24, RT-PCR) PMID:26806292; (TS28, RT-PCR) PMID:26806292
- Dot1l (DOT1 like histone lysine methyltransferase): (TS28, immunohistochemistry) PMID:22566624
- Mir455 (microRNA 455): (TS28, RNA in situ) PMID:31508417
- Pitx2 (paired-like homeodomain transcription factor 2): (TS24, RNA in situ) PMID:22972626
- Atf5 (activating transcription factor 5): (TS28, RNA in situ) PMID:19712269; (TS27, RNA in situ) PMID:19712269
- Zfp449 (zinc finger protein 449): (TS28, immunohistochemistry) PMID:25546433
- Sox9 (SRY (sex determining region Y)-box 9): (TS28, RT-PCR) PMID:26806292; (TS24, RT-PCR) PMID:26806292; 2 more
- Pcna (proliferating cell nuclear antigen): (TS28, immunohistochemistry) PMID:21624478
- Snorc (secondary ossification center associated regulator of chondrocyte maturation): (TS28, immunohistochemistry) PMID:21624478; (TS28, northern) PMID:21624478
- Hmcn1 (hemicentin 1): (TS28, immunohistochemistry) PMID:34504132
- Mki67 (antigen identified by monoclonal antibody Ki 67): (TS27, immunohistochemistry) PMID:28438606; (TS28, immunohistochemistry) PMID:28438606
- Matn3 (matrilin 3): (TS25, northern) PMID:10579729
- Gtf2ird1 (general transcription factor II I repeat domain-containing 1): (TS27, knock-in reporter) PMID:17239664
- Tfap2e (transcription factor AP-2, epsilon): (TS28, RT-PCR) PMID:25964075
- Col10a1 (collagen, type X, alpha 1): (TS28, RT-PCR) PMID:25964075; (TS25, RNA in situ) PMID:15579311; 3 more
- Tspan15 (tetraspanin 15): (TS25, RNA in situ) PMID:42248342
- Ucma: (TS28, immunohistochemistry) PMID:22155508
- Mia (MIA SH3 domain containing): (TS27, RNA in situ) PMID:11839810
- Fam20b (FAM20B, glycosaminoglycan xylosylkinase): (TS28, RT-PCR) PMID:20812917
- Chpf2 (chondroitin polymerizing factor 2): (TS26, RT-PCR) PMID:29287114
- Chrdl2 (chordin-like 2): (TS28, RNA in situ) PMID:14660436
- Cldn11 (claudin 11): (TS28, immunohistochemistry) PMID:31112308
- Chst11 (carbohydrate sulfotransferase 11): (TS28, RT-PCR) PMID:20812917
- Dkk1 (dickkopf WNT signaling pathway inhibitor 1): (TS28, RNA in situ) PMID:16730481
- Rspo2 (R-spondin 2): (TS24, RNA in situ) PMID:22972626
- Csgalnact1 (chondroitin sulfate N-acetylgalactosaminyltransferase 1): (TS28, RT-PCR) PMID:20812917; (TS27, RT-PCR) PMID:21148564; 1 more
- Sfrp2 (secreted frizzled-related protein 2): (TS24, RNA in situ) PMID:22972626
- Timp3 (tissue inhibitor of metalloproteinase 3): (TS28, RT-PCR) PMID:25964075
- Cilp: (TS28, immunohistochemistry) PMID:21880736; (TS28, RNA in situ) PMID:21880736; 3 more
- Hapln1 (hyaluronan and proteoglycan link protein 1): (TS26, immunohistochemistry) PMID:21148564; (TS27, RT-PCR) PMID:21148564
- Chsy3 (chondroitin sulfate synthase 3): (TS26, RT-PCR) PMID:29287114
- Col22a1 (collagen, type XXII, alpha 1): (TS25, RNA in situ) PMID:42248342
- Skil (SKI-like proto-oncogene): (TS28, RT-PCR) PMID:22767605
- Sox5 (SRY (sex determining region Y)-box 5): (TS28, RT-PCR) PMID:26806292; (TS24, RT-PCR) PMID:26806292
- Matn4 (matrilin 4): (TS27, RNA in situ) PMID:11279097; (TS27, immunohistochemistry) PMID:11279097
- Dlk2 (delta like non-canonical Notch ligand 2): (TS26, immunohistochemistry) PMID:29057471; (TS24, immunohistochemistry) PMID:29057471; 1 more
- Hoxc11 (homeobox C11): (TS28, RNA in situ) PMID:34010606
- Tfap2a (transcription factor AP-2, alpha): (TS28, RT-PCR) PMID:25964075
- Ptch1 (patched 1): (TS26, RT-PCR) PMID:29287114; (TS26, RNA in situ) PMID:29287114
- Mettl1 (methyltransferase 1, tRNA methylguanosine): (TS27, immunohistochemistry) PMID:39255038
- Dusp26 (dual specificity phosphatase 26): (TS24, RNA in situ) PMID:22972626
- Prg4: (TS27, RT-PCR) PMID:28438606; (TS28, RNA in situ) PMID:28438606; 3 more
- Comp: (TS26, immunohistochemistry) PMID:11052496; (TS25, northern) PMID:10579729; 2 more
- Ptn (pleiotrophin): (TS25, RNA in situ) PMID:42248342

Structure: articular cartilage
Identifier: EMAPA:35149
Parent terms: is a cartilage; part of articular system
